GO term: arachidonate 14,15-epoxygenase activity
Species: Rattus norvegicus
Database: Gene Ontology annotations
Description: Catalysis of an NADPH- and oxygen-dependent reaction that converts arachidonic acid to cis-14,15-epoxyeicosatrienoic acid.
Identifier: GO:0008404
Synonyms: arachidonic acid 14,15-epoxygenase activity
Parent terms: is a arachidonate epoxygenase activity
Aspect: molecular function
Evidence codes: IDA direct assay; IEA electronic annotation; ISO sequence orthology

Genes annotated directly (2):
- Cyp2c11 (cytochrome P450, subfamily 2, polypeptide 11): enables, IDA PMID:10491410; IEA
- Cyp2c23 (cytochrome P450, family 2, subfamily c, polypeptide 23): enables, IDA PMID:10491410; IDA PMID:8246128; IEA

Genes annotated directly: enables, IEA (4):
- Cyp2j3 (cytochrome P450, family 2, subfamily j, polypeptide 3)
- Cyp1a1 (cytochrome P450, family 1, subfamily a, polypeptide 1)
- Cyp1b1 (cytochrome P450, family 1, subfamily b, polypeptide 1)
- Cyp1a2 (cytochrome P450, family 1, subfamily a, polypeptide 2)

Genes annotated directly: enables, ISO (4):
Cyp2j4, Cyp2c6v1l1, LOC134485234, Cyp2c6
